negative regulation of pro-B cell differentiation
Mus musculus, Gene Ontology annotations

Any process that stops, prevents or reduces the frequency, rate or extent of pro-B cell differentiation.

Identifier: GO:2000974
Synonyms: negative regulation of pro-B lymphocyte differentiation
Parent terms: is a negative regulation of lymphoid progenitor cell differentiation; is a regulation of pro-B cell differentiation
Regulates: negatively regulates pro-B cell differentiation
Aspect: biological process
Evidence codes: IEA electronic annotation; IMP mutant phenotype; ISO sequence orthology; ISS sequence or structural similarity

Genes annotated directly (3):
- Hes1 (hes family bHLH transcription factor 1): involved in, ISS; IEA; ISO
- Hes5 (hes family bHLH transcription factor 5): involved in, ISS; ISO
- Notch1 (notch 1): involved in, IMP PMID:12032823
